# fructose-bisphosphate aldolase activity

Organism: Nakaseomyces glabratus CBS 138
Source: Gene Ontology annotations
Aspect: molecular function
Evidence codes: IEA electronic annotation

Catalysis of the reaction: beta-D-fructose 1,6-bisphosphate = D-glyceraldehyde 3-phosphate + dihydroxyacetone phosphate.

Genes annotated directly (1):
- FBA1 (fructose-bisphosphate aldolase FBA1): enables, IEA

Identifier: GO:0004332
Parent terms: is a aldehyde-lyase activity
